Relations of Homo sapiens GTF3C2 in curated interaction databases, through Pathway Commons

GTF3C2 interacts with AHSA1 (BioGRID) [PMID 26693507]; AURKA (IntAct/BioGRID) [PMID 26496610]; B4GALT2 (BioGRID) [PMID 33961781]; BAG1 (IntAct/BioGRID) [PMID 28514442, 33961781]; BAG2 (BioGRID) [PMID 33961781]; BIRC3 (BioGRID) [PMID 30948266]; BRD3 (BioGRID) [PMID 30554943]; BRD4 (BioGRID) [PMID 32416067]; BRF1 (HPRD) [PMID 10373544]; C1QBP (IntAct/BioGRID) [PMID 28514442, 28565870, 32877691, 33961781]; C9orf78 (BioGRID) [PMID 35241646]; CASQ2 (IntAct/BioGRID) [PMID 26186194, 28514442, 33961781]; CCNF (BioGRID) [PMID 36114006]; CD44 (IntAct/BioGRID) [PMID 28514442, 33961781]; CD6 (BioGRID) [PMID 33961781]; CDC5L (IntAct) [PMID 20467437]; CDK7 (IntAct) [PMID 29568061]; CENPA (BioGRID) [PMID 34079125]; CHCHD2 (BioGRID) [PMID 33961781]; CIC (BioGRID) [PMID 29844126]; CIT (BioGRID) [PMID 31586073]; CLEC3A (IntAct/BioGRID) [PMID 28514442, 33961781]; CPNE4 (IntAct/BioGRID) [PMID 28514442, 33961781]; DDRGK1 (BioGRID) [PMID 32807901]; DDX50 (IntAct/BioGRID) [PMID 28514442].
GTF3C2 interacts with DDX51 (IntAct/BioGRID) [PMID 28514442, 33961781]; DHDH (BioGRID) [PMID 33961781]; DISC1 (IntAct) [PMID 31413325]; DNAJA2 (BioGRID) [PMID 33961781]; DNAJB1 (BioGRID) [PMID 33957083]; DNAJC7 (BioGRID) [PMID 33957083]; DOT1L (BioGRID) [PMID 35850772]; DUXAP10 (BioGRID) [PMID 33961781]; EGLN3 (BioGRID) [PMID 26972000]; EP300 (BioGRID) [PMID 18644873]; ESR1 (IntAct/BioGRID) [PMID 31527615]; ESR2 (IntAct/BioGRID) [PMID 21182203, 29509190]; EZH2 (BioGRID) [PMID 27634302]; FBL (IntAct/BioGRID) [PMID 26186194, 28514442, 29568061, 33961781]; FBXW7 (BioGRID) [PMID 25720964, 33658012]; FEV (IntAct/BioGRID) [PMID 35140242]; FGFBP1 (BioGRID) [PMID 33961781]; FOXB1 (IntAct/BioGRID) [PMID 25609649]; FOXQ1 (IntAct/BioGRID) [PMID 25609649]; FOXS1 (IntAct/BioGRID) [PMID 25609649]; GPSM2 (IntAct/BioGRID) [PMID 26496610]; GRIA2 (IntAct/BioGRID) [PMID 21988832]; GTF3A (HPRD) [PMID 9171097]; GTF3C1 (IntAct/DIP/BioGRID/HPRD) [PMID 7729686, 9660958, 17409385, 20543138, 22939629, 33961781 and 1 more]; GTF3C3 (IntAct/BioGRID/HPRD) [PMID 7729686, 10373544, 22939629, 28514442, 33961781, 35831314].
GTF3C2 interacts with GTF3C4 (BioGRID/HPRD) [PMID 7729686, 10523658, 22939629, 33961781, 35831314]; GTF3C5 (IntAct/DIP/BioGRID/HPRD) [PMID 7729686, 10373544, 20543138, 22939629, 35831314]; GTF3C6 (IntAct/BioGRID) [PMID 17409385, 22939629, 35831314]; H1-7 (BioGRID) [PMID 33961781]; H2BC10 (IntAct/BioGRID) [PMID 25281560, 34079125]; H2BC4 (IntAct/BioGRID) [PMID 25281560, 34079125]; H2BC6 (IntAct/BioGRID) [PMID 25281560, 34079125]; H2BC7 (IntAct/BioGRID) [PMID 25281560, 34079125]; H2BC8 (IntAct/BioGRID) [PMID 25281560, 34079125]; H3-3A (BioGRID) [PMID 36089195]; H3-3B (BioGRID) [PMID 36089195]; H3C1 (IntAct/BioGRID) [PMID 29568061, 33961781, 36089195]; H3C10 (IntAct/BioGRID) [PMID 29568061, 33961781, 36089195]; H3C11 (IntAct/BioGRID) [PMID 29568061, 33961781, 36089195]; H3C12 (IntAct/BioGRID) [PMID 29568061, 33961781, 36089195]; H3C2 (IntAct/BioGRID) [PMID 29568061, 33961781, 36089195]; H3C3 (IntAct/BioGRID) [PMID 29568061, 33961781, 36089195]; H3C4 (IntAct/BioGRID) [PMID 29568061, 33961781, 36089195]; H3C6 (IntAct/BioGRID) [PMID 29568061, 33961781, 36089195]; H3C7 (IntAct/BioGRID) [PMID 29568061, 33961781, 36089195]; H3C8 (IntAct/BioGRID) [PMID 29568061, 33961781, 36089195]; H4C1 (BioGRID) [PMID 30804502]; H4C11 (BioGRID) [PMID 30804502]; H4C12 (BioGRID) [PMID 30804502]; H4C13 (BioGRID) [PMID 30804502].
GTF3C2 interacts with H4C14 (BioGRID) [PMID 30804502]; H4C15 (BioGRID) [PMID 30804502]; H4C16 (BioGRID) [PMID 30804502]; H4C2 (BioGRID) [PMID 30804502]; H4C3 (BioGRID) [PMID 30804502]; H4C4 (BioGRID) [PMID 30804502]; H4C5 (BioGRID) [PMID 30804502]; H4C6 (BioGRID) [PMID 30804502]; H4C8 (BioGRID) [PMID 30804502]; H4C9 (BioGRID) [PMID 30804502]; HERC2 (BioGRID) [PMID 25476789]; HNF4A (IntAct/BioGRID) [PMID 35140242]; HNRNPCL2 (BioGRID) [PMID 33961781]; HSF1 (BioGRID) [PMID 36339263]; IFI16 (BioGRID) [PMID 31665637]; IMMP2L (IntAct/BioGRID) [PMID 31617661]; KDM5C (BioGRID) [PMID 33961781]; KIF14 (BioGRID) [PMID 31586073]; LIN28A (IntAct) [PMID 34816099]; LSM14B (IntAct/BioGRID) [PMID 28514442]; LUC7L (BioGRID) [PMID 33961781]; MAGEB2 (BioGRID) [PMID 33961781]; MCM2 (IntAct/BioGRID) [PMID 27173435]; MCM4 (IntAct/BioGRID) [PMID 27173435]; MCM7 (IntAct) [PMID 23764002].
GTF3C2 interacts with MECOM (BioGRID) [PMID 23858473]; MEN1 (BioGRID) [PMID 35850772]; MTOR (IntAct/DIP) [PMID 20543138]; MYC (IntAct/BioGRID) [PMID 17314511, 29467282]; MYCN (BioGRID) [PMID 35013218]; NEUROG3 (IntAct/BioGRID) [PMID 28514442, 33961781]; NFIX (IntAct/BioGRID) [PMID 35140242]; NHLH2 (BioGRID) [PMID 33961781]; NOM1 (BioGRID) [PMID 33961781]; NSUN5P1 (BioGRID) [PMID 33961781]; NTRK1 (BioGRID) [PMID 25921289]; PAEP (IntAct/BioGRID) [PMID 26496610]; PARP1 (BioGRID) [PMID 34079125, 35013556]; PASK (BioGRID) [PMID 24778252]; PAX6 (IntAct/BioGRID) [PMID 35140242]; PLK1 (IntAct/BioGRID) [PMID 32707033]; PNMA2 (BioGRID) [PMID 33961781]; PNMA5 (IntAct/BioGRID) [PMID 28514442, 33961781]; POLR1E (BioGRID) [PMID 34079125]; POLR3C (BioGRID) [PMID 10373544]; POU5F1 (BioGRID) [PMID 26687479]; PRKN (BioGRID) [PMID 35509820]; PRPS2 (BioGRID) [PMID 33961781]; PRR20A (BioGRID) [PMID 28514442, 33961781]; PRR20B (BioGRID) [PMID 28514442, 33961781].
GTF3C2 interacts with PRR20C (BioGRID) [PMID 28514442, 33961781]; PRR20D (BioGRID) [PMID 28514442, 33961781]; PRR20E (IntAct/BioGRID) [PMID 28514442, 33961781]; PSKH1 (IntAct/BioGRID) [PMID 32707033]; PTEN (BioGRID) [PMID 31685992]; PUDP (BioGRID) [PMID 33961781]; RAD1 (IntAct/BioGRID) [PMID 24981860]; RASGEF1A (BioGRID) [PMID 33961781]; RB1 (BIND/BioGRID/HPRD) [PMID 9169441]; RBM26 (IntAct/BioGRID) [PMID 28514442]; RBM27 (IntAct/BioGRID) [PMID 28514442]; RECQL4 (BioGRID) [PMID 29229926]; RNF113A (BioGRID) [PMID 35819319]; RNF144A (BioGRID) [PMID 29212245]; RNPS1 (BioGRID) [PMID 33961781]; RPA1 (BioGRID) [PMID 24332808]; RPA2 (BioGRID) [PMID 24332808]; RPA3 (BioGRID) [PMID 24332808]; RPL10 (IntAct/BioGRID) [PMID 26496610, 33961781]; RPL13 (BioGRID) [PMID 26186194, 33961781]; RPL15 (BioGRID) [PMID 33961781]; RPL27A (BioGRID) [PMID 33961781]; RPL28 (BioGRID) [PMID 33961781]; RPL3 (BioGRID) [PMID 33961781]; RPL4 (BioGRID) [PMID 33961781].
GTF3C2 interacts with RPLP0 (BioGRID) [PMID 33961781]; RPS2 (IntAct/BioGRID) [PMID 26186194, 28514442, 33961781]; RPTOR (IntAct/DIP) [PMID 20543138]; SDC2 (IntAct/BioGRID) [PMID 28514442, 33961781]; SDC4 (BioGRID) [PMID 33961781]; SENP3 (BioGRID) [PMID 33961781]; SIRT6 (BioGRID) [PMID 34244565]; SMAD1 (BioGRID) [PMID 27703004]; SMAD2 (BioGRID) [PMID 27703004]; SMARCAD1 (BioGRID) [PMID 21549307]; SNRNP70 (BioGRID) [PMID 29802200]; SNW1 (IntAct) [PMID 20467437]; SPAG9 (IntAct/BioGRID) [PMID 27173435]; SPANXN2 (BioGRID) [PMID 33961781]; STX6 (IntAct/BioGRID) [PMID 26186194, 28514442, 33961781]; SUB1 (BioGRID/HPRD) [PMID 9660958, 35831314]; SUMO2 (BioGRID) [PMID 32786267]; SYN1 (IntAct/BioGRID) [PMID 26496610]; TBP (BioGRID/HPRD) [PMID 10373544]; TOP1 (BioGRID) [PMID 35831314]; TP53 (BioGRID) [PMID 32807901]; TRAF3IP1 (IntAct/BioGRID) [PMID 28514442, 33961781]; TRIM25 (BioGRID) [PMID 29117863]; TRIM67 (BioGRID) [PMID 36215168]; TRMT61A (BioGRID) [PMID 33961781].
GTF3C2 interacts with TUBB8 (BioGRID) [PMID 33961781]; TULP3 (BioGRID) [PMID 33187986]; UBXN6 (BioGRID) [PMID 33961781]; USP15 (IntAct/BioGRID) [PMID 27173435]; VAC14 (IntAct/BioGRID) [PMID 32296183]; VHL (BioGRID) [PMID 35205757]; YY1 (IntAct/BioGRID) [PMID 35140242]; ZBTB38 (BioGRID) [PMID 29490077]; ZCCHC10 (BioGRID) [PMID 33961781]; ZMYM2 (BioGRID) [PMID 32891193]; ZNF385C (BioGRID) [PMID 33961781]; ZNF460 (BioGRID) [PMID 33961781]; ZNF496 (IntAct/BioGRID) [PMID 28514442, 33961781]; ZNF579 (IntAct/BioGRID) [PMID 28514442, 33961781]; ZNF638 (IntAct/BioGRID) [PMID 28514442, 33961781]; ZNF764 (IntAct/BioGRID) [PMID 28514442, 33961781]; ZNF785 (IntAct/BioGRID) [PMID 28514442, 33961781]; ZRANB1 (BioGRID) [PMID 35944360].
GTF3C2 is in a complex with BDP1 (CORUM) [PMID 12711686]; BRF1 (CORUM) [PMID 12711686]; GTF3A (CORUM) [PMID 12711686]; GTF3C1 (IntAct/CORUM) [PMID 9660958, 10373544, 12711686, 14681455, 17409385, 30053100 and 1 more]; GTF3C3 (IntAct/CORUM) [PMID 9660958, 10373544, 12711686, 14681455, 17409385, 30053100 and 1 more]; GTF3C4 (IntAct/CORUM) [PMID 9660958, 10373544, 12711686, 14681455, 17409385, 30053100 and 1 more]; GTF3C5 (IntAct/CORUM) [PMID 9660958, 10373544, 12711686, 14681455, 17409385, 30053100 and 1 more]; GTF3C6 (IntAct) [PMID 14681455, 17409385, 30053100, 37418517]; SUB1 (CORUM) [PMID 9660958]; TBP (CORUM) [PMID 12711686]; TOP1 (CORUM) [PMID 9660958].